Organism: Homo sapiens
Source: Harmonizome dataset Pathway Commons Protein-Protein Interactions
Set type: interacting protein
Association: protein-protein associations from low-throughput or high-throughput protein-protein interaction data
Measurement: association by data aggregation

Genes (10):
- CSNK2A1 (casein kinase 2 alpha 1)
- MYC (MYC proto-oncogene, bHLH transcription factor)
- IGF1 (insulin like growth factor 1)
- MMP26 (matrix metallopeptidase 26)
- TAF1 (TATA-box binding protein associated factor 1)
- HNF1A (HNF1 homeobox A)
- FOXO4 (forkhead box O4)
- HNF4A (hepatocyte nuclear factor 4 alpha)
- TF (transferrin)
- IGF2 (insulin like growth factor 2)

Gene list: IGFBP1
insulin-like growth factor binding protein 1. This gene is a member of the insulin-like growth factor binding protein (IGFBP) family and encodes a protein with an IGFBP domain and a thyroglobulin type-I domain. The protein binds both insulin-like growth factors (IGFs) I and II and circulates in the plasma. Binding of this protein prolongs the half-life of the IGFs and alters their interaction with cell surface receptors. [provided by RefSeq, Jul 2008] (NCBI Entrez Gene Database, 3484)
Link: http://www.ncbi.nlm.nih.gov/gene/3484
